# kinesin binding (GO:0019894)

Organism: Caenorhabditis elegans
Source: WormEnrichr library GO Molecular Function AutoRIF
Set type: genes linked to the term through PubMed papers that mention both

Genes (69):
apl-1, bicd-1, bub-1, cgh-1, che-10, che-3, dhc-1, dli-1, dma-1, dnc-1, dyf-1, F46C5.9, gei-17, goa-1, gpa-3, gpr-1, hal-3, him-14, kap-1, kin-1, kin-2, klc-1, klc-2, klp-11, klp-15,
klp-16, klp-17, klp-19, klp-20, klp-6, klp-7, let-23, let-60, lig-4, lin-45, lin-5, lov-1, mig-2, osm-1, osm-3, osm-6, pha-4, ptl-1, rab-10, rab-3, rsa-1, rsa-2, sax-3, slt-1, smo-1,
snb-1, tba-5, tbb-4, tcc-1, tpxl-1, trak-1, unc-104, unc-108, unc-116, unc-14, unc-16, unc-33, unc-40, unc-44, unc-5, unc-6, unc-73, vab-8, zen-4
